# aconitate decarboxylase activity

Organism: Xenopus tropicalis
Source: Gene Ontology annotations
Aspect: molecular function
Evidence codes: IBA biological aspect of ancestor; IEA electronic annotation

Catalysis of the reaction: cis-aconitate + H+ = CO2 + itaconate.

Genes annotated directly (3):
- acod1lb (aconitate decarboxylase 1 like gene b): enables, IEA; IBA
- acod1la (aconitate decarboxylase 1 like gene a [provisional]): enables, IEA; IBA
- acod1 (aconitate decarboxylase 1): enables, IEA; IBA

Identifier: GO:0047613
Parent terms: is a carboxy-lyase activity
